# NITRACRINE

Organism: Homo sapiens
Source: Probes & Drugs

Targets (17):
- HTR2A (5-hydroxytryptamine receptor 2A): biochemical pActivity 6.54; cellular pActivity 6.26
- PDE4D (phosphodiesterase 4D): biochemical pActivity 4.68
- ADORA2A (adenosine A2a receptor): biochemical pActivity 4.77
- KCNH2 (potassium voltage-gated channel subfamily H member 2): biochemical pActivity 6.34
- GABRA1 (gamma-aminobutyric acid type A receptor subunit alpha1): biochemical pActivity 4.75
- HRH1 (histamine receptor H1): biochemical pActivity 4.85
- MAOA (monoamine oxidase A): biochemical pActivity 4.72
- DRD2 (dopamine receptor D2): biochemical pActivity 4.85
- DRD3 (dopamine receptor D3): biochemical pActivity 5.01
- HTR2C (5-hydroxytryptamine receptor 2C): biochemical pActivity 5.57
- ADRA2C (adrenoceptor alpha 2C): biochemical pActivity 5.28
- ADRA1A (adrenoceptor alpha 1A): cellular pActivity 5.17
- ADRA2B (adrenoceptor alpha 2B): biochemical pActivity 4.66
- CHRM1 (cholinergic receptor muscarinic 1): biochemical pActivity 4.96
- CHRM3 (cholinergic receptor muscarinic 3): biochemical pActivity 4.72
- CHRM2 (cholinergic receptor muscarinic 2): cellular pActivity 4.8
- HTR2B (5-hydroxytryptamine receptor 2B): biochemical pActivity 6.7; cellular pActivity 6.12
